Organism: Rattus norvegicus
Source: Rat Genome Database, Mammalian Phenotype annotations

Genes whose perturbation gives this phenotype (1):
- Cdkn1b (cyclin-dependent kinase inhibitor 1B): PMID:30893315

Phenotype: increased circulating prolactin level
greater than expected blood concentration of the hormone that stimulates milk secretion
Identifier: MP:0005124
Synonyms: hyperprolactinaemia; hyperprolactinemia
Parent terms: is a increased circulating gonadotropin level; is a increased circulating pituitary hormone level; is a increased prolactin level
